carbohydrate mediated signaling
Homo sapiens, miEAA, miRPathDB GO Biological process mature

microRNAs (1):
- hsa-let-7b-5p
